# TAF2 (transcription initiation factor TFIID subunit TAF2)

Organism: Saccharomyces cerevisiae
Source: ChIP-Atlas target genes
Method: ChIP-seq peaks within 1 kb of the transcription start site, averaged over public experiments; at most 1,000 genes are listed

Genes ranked by mean peak score (1000):
YCR108C, YNR077C, PTR3, CDC14, YOL166W-A, YFL068W, YER190C-B, YJL047C-A, UBX6, YPR202W, YHL049C, YFL064C, YBL111C, YML133C, RPS13, AIM7, YER189W, RPL18A, YLR162W, YLR161W, YLR159W, YLR156W, RRT15, YHR218W, YRF1-8,
YRF1-5, YRF1-1, YRF1-7, YRF1-6, YRF1-3, MMS2, MF(ALPHA)2, YLR462W, YEL075C, YER138W-A, RPS12, YMR247W-A, RKR1, RPL37A, NPL3, CYM1, YML054C-A, SEN2, RPA34, HSC82, MET17, RPL32, ROX3, YLR159C-A, YLR157C-C,
YLR156C-A, YLR154C-H, RPL8A, RPL7A, LYS9, RPL21A, YIL060W, SNP1, RGM1, AAR2, SOP4, RPS14B, RPL17A, ERD2, SSA1, EFB1, YOR192C-C, RPS9A, MOT1, YIL134C-A, VHS2, FLX1, ECM11, TOS4, EMG1,
RPL36A, CMC4, RPS11A, YPR137C-A, YAR010C, RPL10, FMP25, BUD20, TRM11, MSI1, HRP1, YOL103W-A, YGR038C-A, YDR042C, SEC59, YOR192C-B, YLR256W-A, YDR261C-D, YDR034C-D, YPR158C-C, YPL257W-A, YML040W, YLR227W-A, YLR157C-A, YJR026W,
YER137C-A, YDR365W-A, YDR261C-C, YDR034C-C, YPL257W-B, YOL103W-B, YML039W, YLR157C-B, YJR027W, YER138C, DFR1, YGR027W-A, RPL22B, GOT1, AAT2, DCD1, CRP1, RPL43A, PUF2, YHL015W-A, RPS20, YDJ1, MTQ1, RPL41A, YPL199C,
RPL7B, FES1, RPS23B, NAT3, RPS27A, SDH9, RPL16B, RPL16A, RPL11B, MRP13, RPS29A, OLA1, VPS73, RPL28, RPL27A, RHB1, HIT1, RPL1B, RPL1A, PCL10, MRM2, SER1, RPS30B, FYV12, CRM1,
RPL6A, SEC10, RPS31, RPS8B, YGL204C, UBA1, TRP3, VRP1, RPP0, YER188C-A, NVJ2, ASR1, RPS22B, NOC4, ASN1, RPL5, RPL21B, COX11, YGR117C, RPS23A, RPL40A, MLP2, YNL162W-A, RPL42A, RPL18B,
YNL054W-B, YNL054W-A, YJR028W, RPL20B, YDR210W-B, RAD50, NRD1, RPL12B, YLR410W-B, YGR161W-B, YFL002W-A, YCL019W, TEF2, TEF1, TEM1, RPS1B, DSC3, YLL066W-B, YDR210W-A, YKR041W, YOR394C-A, RPS30A, YNK1, HRI1, SRF1,
RPL41B, PPH21, RPL33A, CUE5, SMC5, YLR410W-A, YGR161W-A, YFL002W-B, YCL020W, TPO1, ROT2, PAM16, OM14, YOR293C-A, YOR292C, YGL188C-A, RPS26A, RPS10A, LEU2, IMD2, MAD1, YBL028C, RPL19B, RPL4A, MBF1,
BUD7, YDR365W-B, YPR137C-B, RPL37B, PLM2, CPP2, UGO1, RPL27B, YLR227W-B, YCL021W-A, RPS24B, YPR158W-A, YOR142W-A, YMR051C, YML045W-A, YGR161C-C, YER159C-A, YDR316W-A, YDR098C-A, YBR012W-A, YML6, TAH11, SSC1, RPS17A, YOR192C-A,
YDR261W-A, UBC8, UBC12, YJR146W, RXT3, RPS5, RPS4A, RPL31A, RPL35B, RPL35A, RPL26A, RPL36B, ESF1, RPL9B, YDR261W-B, TIM10, YGK3, RPL25, RPL23A, RPL4B, RPL42B, CHS7, ZPR1, YLR326W, YGR210C,
RPL38, CTR3, GLC7, TSR1, RPS29B, TFA2, RPS24A, YGR038C-B, YDR098C-B, YBL071C-B, RPS9B, RPS8A, NTC20, KTI11, RPL24B, YLR406C-A, RPL31B, CBC2, USE1, RPS27B, ECM12, SSN8, YLR030W, RPL15A, AST2,
RPL40B, MLP1, YPR158W-B, YML045W, YDR316W-B, MSH4, RPS0B, FRE8, YLR464W, YER160C, YEL076C-A, YEL076C, RPS26B, COM2, RPL14A, MOB2, RPL19A, AAC3, TRS31, TIM21, RPL2B, RPL26B, VMA6, RPL6B, RPL30,
YMR050C, YJL225C, YIL177C, RPS25B, RPS11B, RPL22A, FMP23, BMT6, RPS1A, RPL24A, RPS15, RPP2A, NOP12, YHR140W, YHR214C-C, YHR214C-B, YFR018C, FAB1, NUP192, YOR142W-B, YGR161C-D, SSA2, YLR287C, PEX27, RPS19B,
STF1, RPP1B, YRF1-2, YLL066C, TKL2, RML2, RBP95, RPS2, MON1, RPL34A, HMF1, YBR012W-B, MDV1, RPS7A, RPL8B, RTA1, RPS4B, RPS0A, MNL1, SSE1, SLX8, RPL23B, RPS16A, RPL43B, RPL13B,
BBC1, YMR230W-A, YDR262W, RPS10B, OST5, MTC3, RPS6B, RPS6A, YNL284C-B, YNL284C-A, RPS14A, ARL1, ARF2, ARF1, RPL13A, YLR345W, AHA1, RPS21B, LCB3, YAR1, SFT1, ILV5, ATG33, YLL067C, TDA3,
REH1, YAR009C, RPS3, YPR158C-D, YDR170W-A, SEC7, YEF3, POP6, YMR242W-A, YCS4, RPL20A, RPL12A, GCD6, YPR203W, YFL065C, RPN4, RPL34B, HEM4, ASC1, PGM2, PGM1, SYO1, ADH1, RRT5, RPL29,
QCR6, UBC9, UBC5, TGL2, RGT1, POM33, SWT1, RPS28A, RPS16B, GLN4, YIL082W-A, YGR109W-B, YGR109W-A, HSP10, CAB2, YLR264C-A, YJR029W, YGR027W-B, RPS28B, PRP8, TOS2, PET54, YNL042W-B, GLO4, RPL14B,
RPS22A, RPL39, CGR1, SPT7, RPS18B, FET4, YLR035C-A, SEC39, RPL2A, SSB2, VMA9, STP22, LDB16, SER3, YOL038C-A, PAD1, YJL136W-A, UTP6, RPS18A, RPS7B, NDJ1, ARF3, PMP2, GTT3, MTO1,
ADE57, BTN2, HMO1, ARG82, PGK1, ADP1, MOR1, KEI1, PRM8, ERV14, TEF4, RRP14, YGL235W, RNP1, IXR1, NAT2, LCB5, HSP60, CUP1-2, CUP1-1, SIS1, POP3, LST8, HCH1, YDL129W,
CLB6, CAF20, AAH1, ERV15, SNU56, RPL11A, PRE2, AMD2, YHR054C, PEP5, YPL060C-A, YJL114W, YHL009W-B, YHL009W-A, YAP3, TMA20, NUP188, MSC6, CAC2, UIP3, RPL9A, CDC33, UBP9, RPP2B, PMU1,
GIR2, CTH1, GCN4, ALG13, IGD1, SPE2, PRE1, GAL11, UBC4, UBC11, YOR131C, SSB1, VPS71, SPC2, MCD4, IMD4, RPS21A, ISD11, BPH1, KEX1, ARO8, TAD2, KAR2, HSP42, VPH2,
SBA1, MDJ1, HSP12, YNL018C, RPA14, PUB1, CPR1, TSC13, NOP1, GCD11, SSM4, HIS2, RPL17B, ATG27, YGR079W, PAC10, IES6, GLY1, YER034W, HIS3, EDC2, DED1, SCM3, RPO21, HSP82,
GCN20, EST3, RPP1A, PFY1, GRX3, CLU1, RPS17B, ADA2, SSA4, PCL8, ITR2, YGL039W, THI20, APA1, PRE6, NSR1, GIS2, GID11, STM1, YCL042W, PDI1, GLK1, JJJ2, YPT1, ACT1,
YAH1, NUP2, SWI1, IRC15, YGR067C, PSH1, PAN1, ATP25, RSF2, LOS1, EFT2, EFT1, CSM2, YDR194W-A, REF2, MSS116, SLM4, ECM33, DPH6, MRP8, RIM15, HAC1, TIM13, TDH3, RHO1,
SUI1, SLA2, SEC14, PMA2, EGD1, CWC25, CTF18, APS3, PHO23, APJ1, YMR046C, YMR045C, YBL005W-B, YBL005W-A, YJR115W, TDA4, SEC62, NOG1, RPL3, STI1, UTP20, SIS2, AIM29, MDM31, EGD2,
YTM1, PRC1, LCB1, FSF1, YAP1801, TPI1, SOL3, RPN5, PDS5, NOP14, NHP2, MPC2, GLE1, CWC2, HIM1, ASI1, YME1, PRE7, FUI1, EAF3, MLH2, PMR1, CUP2, POR1, MTC7,
MCM3, HYP2, YOL097W-A, TIF5, SEM1, LYP1, GLG1, BSC4, ALP1, ACO2, RPS19A, HSP78, YAT1, RPL33B, SAM35, KSP1, YKU80, YDL007C-A, TSR4, RPT2, RPN3, REC8, PPZ1, PMT6, IMD3,
HAA1, GCG1, FBP1, ATG23, SUI3, BUB3, BNA1, MDM35, DEF1, IRA2, ZRT2, YSY6, VMA3, TOS1, TCP1, SUA5, SPO74, SNX4, RRN3, OXP1, INP2, EXO5, CCT6, SNU13, GLN1,
GSP1, ATP14, HOR7, RTN1, LYS4, TYS1, TFG1, SKN1, RPA135, MSS1, MSH3, MRPL3, EMP24, CDC39, VIR1, TUP1, RPC17, PNC1, CSM1, MSP1, YKL068W-A, SEC61, CSR1, YML053C, VTC4,
VMA10, URA2, UGA4, UGA3, SUR7, SUP45, SMK1, SET5, RPA12, RAD7, PRP22, PNO1, NTA1, NOP58, NHP6A, MSC7, MDM32, MAK3, LDB18, HTB2, HTB1, HTA2, GPM1, GLT1, FRE6,
FBA1, DLD3, COF1, CCT5, BCD1, BAT1, APC11, SUI2, PRE4, PTI1, KAP95, RPS25A, CUR1, TIF2, TIF1, YKT6, YIL102C, YGR266W, YGR174W-A, VPS55, TKL1, SRO9, RPB10, PHM8, PEX1,
NPT1, NIP1, MIM1, MES1, MDM38, LAG2, KAE1, GFD2, CYS3, CCW12, CBP4, ARB1, YHR173C, VPS25, URA8, ENO2, ENO1, RPT4, GCD1, NOG2, HEM1, COX20, HOG1, GTO1, CYS4,
PPT1, ERO1, ASN2, YDL144C, YDL022C-A, VAS1, UFD4, UBC1, TEN1, SLO1, RRP6, RPB2, PUP1, PRK1, PGC1, PEX4, PET123, NPR3, MRT4, MRPS35, MNT3, ISC10, HRR25, FUR1, DIA3,
CKI1, CIS3, CCT4, BMT5, ADK1, SMT3, GNP1, CRH1, UTR5, HSP104, ANP1, PBI1, BOP3, TMA19, OAR1, HTA1, CDC19, YJR056C, FCY2, CCT7, ISA1, YMR001C-A, YGL007C-A, VMA16, UTP9,
UTP18, UTP10, TRZ1, TRM732, TRM12, TIF11, STE13, SSL2, SML1, SLC1, SFP1, RPT3, RPN6, RPN1, RCN2, RAD51, PUP3, PTH1, PMT1, PMA1, PEX2, OPT1, OPI1, MTD1, MIX17,
LHP1, JID1, HUG1, GPI16, GIS4, GIS3, FCY1, FAS2, ERG9, DUS3, CMP2, CDC5, CCT2, APT2, AIM11, CDC26, YRF1-4, YHL050C, YFL066C, YEL077C, NOP56, DFP3, SAT4, YBR090C, TIM12,
NHP6B, YDR524C-B, SNA2, RPC19, DBP2, AGE1, YOR268C, REG2, REB1, PAC1, HRK1, EEB1, YVC1, YPT7, YOR289W, YIL092W, YCG1, VTC3, UTP4, UBP10, TIF6, TCB1, STE2, SAH1, RTN2,
RSM25, RPO26, RPN2, RPB9, PZF1, PTP3, PDC1, NPR2, MYO2, MNP1, LYS12, HPT1, HOT1, HIS4, HHT2, HHF2, HEM3, HCM1, GYP8, GMC1, GAT1, FRT1, FRS2, ERG28, EAR1,
DSS4, CTF19, COG8, CAN1, BUD31, BMH1, BDF1, YAR068W, TIF35, TYW3, THS1, AIR1, YMR315W-A, YDR249C, PAM1, DIA1, HSP150, CYC8, BUR6, YOR008C-A, YGR054W, URA7, TIF3, SRP1, SLG1
